ZNF581 (Homo sapiens): relations recorded in curated interaction databases

ZNF581 interacts with ADNP (IntAct/BioGRID) [PMID 28514442, 33961781]; AP2M1 (IntAct/BioGRID) [PMID 32296183]; APOBEC3C (IntAct/BioGRID) [PMID 32296183]; APP (BioGRID) [PMID 21832049]; ASB13 (IntAct/BioGRID) [PMID 32296183]; ATG9A (IntAct/BioGRID) [PMID 32296183]; BANP (IntAct/BioGRID) [PMID 25416956, 32296183]; BOLA2 (BioGRID) [PMID 32296183]; BOLA2B (BioGRID) [PMID 32296183]; BYSL (IntAct) [PMID 32296183]; CALCOCO2 (IntAct/BioGRID) [PMID 25416956]; CARD10 (IntAct/BioGRID) [PMID 32296183]; CBX1 (IntAct/BioGRID) [PMID 24981860, 27705803]; CBY2 (IntAct/BioGRID) [PMID 25416956, 32296183]; CCDC136 (IntAct/BioGRID) [PMID 25416956, 31515488]; CCNDBP1 (IntAct/BioGRID) [PMID 25416956]; CEP70 (IntAct) [PMID 30886144]; CHCHD4 (BioGRID) [PMID 33961781]; CHD4 (IntAct/BioGRID) [PMID 28514442, 33961781]; CHURC1 (IntAct/BioGRID) [PMID 32296183]; CNFN (IntAct/BioGRID) [PMID 32296183]; CUL3 (BioGRID) [PMID 35563538]; CYSRT1 (IntAct/BioGRID) [PMID 32296183]; DAZAP2 (IntAct/BioGRID/HPRD) [PMID 16189514]; DIRAS2 (IntAct/BioGRID) [PMID 28514442, 33961781].
ZNF581 interacts with DMWD (IntAct/BioGRID) [PMID 28514442, 32814053, 33961781]; DOCK8 (IntAct/BioGRID) [PMID 25416956]; DR1 (IntAct) [PMID 32814053]; DVL2 (IntAct/BioGRID) [PMID 27107012]; DVL3 (IntAct/BioGRID) [PMID 32296183]; EFEMP2 (IntAct/BioGRID) [PMID 32296183]; EMC2 (BioGRID) [PMID 33961781]; EMC8 (BioGRID) [PMID 33961781]; ENKD1 (IntAct/BioGRID) [PMID 32296183]; ERBIN (IntAct/BioGRID) [PMID 28514442, 33961781]; ETFDH (IntAct/BioGRID) [PMID 32296183]; FAM90A1 (IntAct/BioGRID) [PMID 32296183]; FANCL (IntAct/BioGRID) [PMID 32296183]; FGFR3 (IntAct) [PMID 32814053]; FHL5 (IntAct/BioGRID) [PMID 32296183]; FSD2 (IntAct/BioGRID) [PMID 25416956, 32296183]; GFAP (IntAct) [PMID 32814053]; GOLGA2 (IntAct/BioGRID) [PMID 25416956]; GOLGA6L9 (IntAct/BioGRID) [PMID 32296183]; GOPC (IntAct/BioGRID) [PMID 25416956]; GPSM3 (IntAct/BioGRID) [PMID 32296183]; GSN (IntAct) [PMID 32814053]; GTF3C3 (IntAct) [PMID 32814053]; HIKESHI (IntAct/BioGRID) [PMID 28514442, 33961781]; HMBOX1 (IntAct/BioGRID) [PMID 25416956, 32296183].
ZNF581 interacts with HNF4A (BIND) [PMID 14988562]; HNRNPC (IntAct/BioGRID/HPRD) [PMID 16189514]; HNRNPF (IntAct/BioGRID) [PMID 32296183]; HSF2BP (IntAct/BioGRID) [PMID 32296183]; IKZF1 (IntAct/BioGRID) [PMID 25416956]; IL16 (IntAct/BioGRID) [PMID 32296183]; JPH3 (IntAct) [PMID 32814053]; KDM1A (IntAct/BioGRID) [PMID 23455924]; KHDRBS2 (IntAct/BioGRID) [PMID 32296183]; KRT27 (IntAct/BioGRID) [PMID 32296183]; KRT34 (IntAct/BioGRID) [PMID 32296183]; KRT40 (IntAct/BioGRID) [PMID 25416956, 32296183]; KRTAP1-1 (IntAct/BioGRID) [PMID 32296183]; KRTAP10-1 (BioGRID) [PMID 25416956]; KRTAP10-3 (BioGRID) [PMID 25416956]; KRTAP10-7 (IntAct/BioGRID) [PMID 25416956, 32296183]; KRTAP10-8 (IntAct/BioGRID) [PMID 32296183]; KRTAP10-9 (IntAct/BioGRID) [PMID 25416956]; KRTAP12-2 (IntAct/BioGRID) [PMID 32296183]; KRTAP2-3 (BioGRID) [PMID 32296183]; KRTAP2-4 (IntAct/BioGRID) [PMID 32296183]; KRTAP4-12 (IntAct/BioGRID/HPRD) [PMID 16189514, 25416956]; KRTAP4-2 (IntAct/BioGRID) [PMID 25416956]; KRTAP5-9 (IntAct/BioGRID) [PMID 25416956]; KRTAP6-2 (IntAct/BioGRID) [PMID 32296183].
ZNF581 interacts with LNX1 (IntAct/BioGRID) [PMID 25416956, 32296183]; LNX2 (IntAct/BioGRID) [PMID 27107012]; LZTS2 (IntAct/BioGRID/HPRD) [PMID 16189514, 25416956]; MDFI (IntAct/BioGRID/HPRD) [PMID 16189514, 25416956, 30886144, 32296183]; MGAT5B (BioGRID) [PMID 32296183]; MID2 (IntAct) [PMID 30886144]; MTUS2 (IntAct/BioGRID) [PMID 25416956, 31515488]; NBPF19 (BioGRID) [PMID 32296183]; NID2 (BioGRID) [PMID 32296183]; NOTCH2NLA (IntAct/BioGRID) [PMID 25416956, 32296183]; NOTCH2NLC (IntAct) [PMID 32296183]; NT5C (IntAct/BioGRID) [PMID 28514442, 33961781]; NUDT22 (IntAct/BioGRID) [PMID 32296183]; PDE4DIP (IntAct/BioGRID) [PMID 25416956, 32296183]; PKN1 (IntAct) [PMID 32814053]; PLAGL2 (IntAct/BioGRID) [PMID 32296183]; PLEKHF2 (IntAct/BioGRID) [PMID 32296183]; PLSCR1 (IntAct/BioGRID/HPRD) [PMID 16189514]; PNMA1 (IntAct/BioGRID) [PMID 25416956, 27107012, 32296183]; POU2AF1 (IntAct/BioGRID) [PMID 32296183]; PRKAB2 (IntAct/BioGRID) [PMID 32296183]; RBPMS (IntAct/BioGRID/HPRD) [PMID 16189514, 25416956, 27107012, 32296183]; RIMBP3 (IntAct) [PMID 32296183]; RIMBP3C (BioGRID) [PMID 32296183]; RNF4 (BioGRID) [PMID 29180619].
ZNF581 interacts with RSKR (IntAct/BioGRID) [PMID 32296183]; SDCBP2 (IntAct/BioGRID) [PMID 25416956]; SERTAD2 (IntAct/BioGRID) [PMID 32296183]; SMARCC1 (IntAct/BioGRID) [PMID 32296183]; SOX5 (IntAct/BioGRID) [PMID 25416956]; SPAG8 (IntAct/BioGRID) [PMID 32296183]; SPG21 (IntAct/BioGRID) [PMID 32296183]; SPRED1 (IntAct) [PMID 32814053]; SUV39H1 (BioGRID) [PMID 23455924]; TARDBP (IntAct) [PMID 32814053]; TEKT4 (IntAct/BioGRID) [PMID 32296183]; TMCC2 (IntAct/BioGRID) [PMID 25416956, 31515488]; TRAF1 (IntAct/BioGRID) [PMID 25416956]; TRAF4 (IntAct/BioGRID) [PMID 25416956, 32296183]; TRIM23 (IntAct/BioGRID/HPRD) [PMID 16189514, 25416956, 31515488, 32296183]; TRIM27 (IntAct/BioGRID) [PMID 25416956, 32296183]; TRIM55 (IntAct/BioGRID) [PMID 31391242]; TRIM63 (IntAct/BioGRID) [PMID 31391242]; TRIP6 (IntAct/BioGRID) [PMID 32296183]; UQCRC1 (IntAct) [PMID 32814053]; VBP1 (IntAct) [PMID 32814053]; WWOX (IntAct/BioGRID) [PMID 32296183]; ZNF765 (IntAct/BioGRID) [PMID 32296183]; ZNF792 (IntAct/BioGRID) [PMID 32296183]; ZRANB1 (IntAct/BioGRID) [PMID 32296183, 35944360].